Organism: Homo sapiens
Source: Enrichr library Virus-Host PPI P-HIPSTer 2020
Set type: human proteins that interact, or are predicted to interact, with a virus or viral protein
Resource: http://phipster.org/

Genes (483):
A6NKZ8, A8MQB9, A8MYG8, ABLIM2, ABTB1, ABTB2, ABTB3, ACAP1, ACAP2, ACAP3, ACBD6, ADAP1, AGAP1, AGAP11, AGAP2, AGAP3, AGAP4, AGAP5, AGAP6, AGAP7P, AKT1, AKT3, ANK1, ANK2, ANK3,
ANKAR, ANKDD1A, ANKDD1B, ANKEF1, ANKFN1, ANKFY1, ANKHD1, ANKIB1, ANKK1, ANKLE1, ANKLE2, ANKMY1, ANKMY2, ANKRA2, ANKRD1, ANKRD10, ANKRD11, ANKRD12, ANKRD13A, ANKRD13B, ANKRD13C, ANKRD16, ANKRD17, ANKRD18A, ANKRD18B,
ANKRD19P, ANKRD2, ANKRD20A1, ANKRD20A2P, ANKRD20A3P, ANKRD20A4P, ANKRD20A5P, ANKRD20A8P, ANKRD22, ANKRD23, ANKRD24, ANKRD26, ANKRD26P1, ANKRD27, ANKRD28, ANKRD29, ANKRD30A, ANKRD30B, ANKRD30BL, ANKRD31, ANKRD33, ANKRD33B, ANKRD34A, ANKRD34B, ANKRD34C,
ANKRD35, ANKRD36, ANKRD36B, ANKRD36C, ANKRD37, ANKRD39, ANKRD40, ANKRD42, ANKRD44, ANKRD45, ANKRD46, ANKRD49, ANKRD50, ANKRD52, ANKRD53, ANKRD54, ANKRD55, ANKRD6, ANKRD60, ANKRD61, ANKRD62, ANKRD63, ANKRD65, ANKRD66, ANKRD7,
ANKRD9, ANKS1A, ANKS1B, ANKS3, ANKS4B, ANKS6, ANKZF1, APP, ARAP1, ARX, ASAP1, ASAP2, ASAP3, ASB1, ASB10, ASB11, ASB12, ASB13, ASB14, ASB15, ASB16, ASB18, ASB2, ASB3, ASB4,
ASB5, ASB6, ASB7, ASB8, ASB9, ASPG, ASZ1, ATM, AURKA, AURKC, BANK1, BARD1, BCL3, BCOR, BCORL1, BRCA1, CAMK1D, CAMKK1, CAMTA1, CAMTA2, CASKIN1, CASKIN2, CASP1, CASP10, CASP12,
CASP14, CASP2, CASP3, CASP4, CASP5, CASP7, CASP8, CASP9, CCDC144A, CCDC144CP, CCDC87, CDC42BPG, CDK1, CDK10, CDK11A, CDK11B, CDK15, CDK2, CDK20, CDK4, CDK6, CDK9, CDKL1, CDKL3, CDKN2A,
CDKN2B, CDKN2C, CDKN2D, CHMP7, CHUK, CILK1, CIT, CLIP3, CLIP4, CLK1, CLK2, CLK4, CLPB, CSNK1A1, CSNK1D, CSNK2A1, CTNNB1, CTTNBP2, DAPK1, DAPK3, DCLK1, DCLK3, DDR2, DGKI, DGKZ,
DST, DYRK2, DYRK4, DZANK1, EGFR, EHMT1, EHMT2, ELK3, EP300, ERBB2, ERBB3, ERBB4, ERF, ESPN, ESPNL, ESR1, ETS2, ETV5, EZR, FANK1, FEM1A, FEM1B, FEM1C, FN1, FYN,
GABBR1, GABPA, GABPB1, GABPB2, GATA6, GIT1, GIT2, GLS, GLS2, GPANK1, GRB2, GRK1, GRK5, GRK6, GSK3A, GSK3B, HACE1, HECTD1, HIPK2, HIPK4, HSP90AA1, HSP90AB1, HSPA4, HSPA5, IBTK,
IKBKB, ILK, INVS, IRAK2, KALRN, KANK1, KANK2, KANK3, KANK4, KIAA1217, KIDINS220, LATS1, LCORL, LIMS2, LMCD1, LRRK1, LRRK2, MAP2K5, MAP3K1, MAP3K13, MAP3K6, MAP4K1, MAP4K4, MAPK1, MAPK13,
MAPK14, MAPK15, MAPK3, MAPK4, MAPK6, MAPK7, MAPK8, MAPKAPK3, MAST1, MAST3, MAST4, MELK, MIB1, MIB2, MID1, MINK1, MPHOSPH8, MTPN, MYO16, MYO3B, NEK10, NEK4, NFAT5, NFATC1, NFATC2,
NFATC3, NFKB1, NFKB2, NFKBIA, NFKBIB, NFKBID, NFKBIE, NFKBIL1, NFKBIZ, NIM1K, NLK, NOTCH1, NOTCH2, NOTCH3, NOTCH4, NRARP, NUAK1, NUDT12, OBI1, OSBPL1A, OSTF1, PAK1, PAK2, PAK3, PDPK1,
PDPK2P, PHKG1, PHKG2, PIK3AP1, PKHD1, PLA2G6, PLEC, PLK1, PLK2, PLK3, PLXNA3, PNCK, POLR1G, POTEA, POTEB, POTEB2, POTEC, POTED, POTEE, POTEF, POTEG, POTEH, POTEI, POTEJ, POTEM,
PPP1CA, PPP1CB, PPP1CC, PPP1R12A, PPP1R12B, PPP1R12C, PPP1R13B, PPP1R13L, PPP1R16A, PPP1R16B, PPP1R2, PPP1R27, PPP1R2B, PPP2CA, PRICKLE1, PRICKLE2, PRKAA1, PRKACA, PRKACB, PRKACG, PRKCA, PRKCD, PRKCE, PRKCH, PRKCI,
PRKCQ, PRKG2, PRKY, PRPF19, PSKH1, PSMC1, PSMD10, PSMD4, PTK6, Q5SRD3, Q5T2P9, RAG1, RAI14, RB1, RBBP6, RBPJ, REL, RELA, RELB, RFXANK, RIPK4, RNASEL, RNF113B, RPL24, RPS3,
RPS6KA4, RPS6KC1, SBK2, SHANK1, SHANK3, SHROOM1, SIK1, SIK3, SKP1, SLF1, SMAP2, SNCAIP, SOWAHA, SOWAHB, SOWAHC, SOWAHD, SPTBN1, SQSTM1, SRC, STAT1, STAT3, STK17A, STK24, STK25, STK32A,
STK32C, STK33, STK40, STX2, STX3, SUMO2, TANC1, TANC2, TAP2, TEX14, TNKS, TNKS2, TNNI3K, TOM1L2, TONSL, TP53, TP53BP2, TRANK1, TRIM10, TRIM28, TRPA1, TRPC1, TRPC4, TRPC5, TRPC6,
TRPC7, TRPV5, TRPV6, TSSK3, TUBA1A, TUBA1B, TUBA1C, TUBA3C, TUBA3E, TUBA4A, TUBA4B, TUBA8, TUBB, TUBB1, TUBB2A, TUBB2B, TUBB4A, TUBB4B, TUBB6, TUBB8, UACA, UBC, UBD, USH1G, WTIP,
YWHAB, YWHAE, YWHAG, YWHAH, YWHAQ, YWHAZ, ZDHHC13, ZDHHC17

Set: Cowpox virus CPXV220 protein (gene: CPXV220 CDS)
